IRX4 (Homo sapiens): relations recorded in MSigDB transcription factor motif sets

IRX4 has its expression controlled by ATF1; ATF2; ATF3; ATP12A; CDX2; CREB1; CUX1; EN1; FOXO1; FOXO4; HIF1A; HMX1; IL10; JUN; KLF12; LHX3; MAFG; MEIS1; MYOD1; NR3C1; PAX4; PBX1; POU2F1; POU3F2; PRRX2.
IRX4 has its expression controlled by REPIN1; TCF3; TGIF1; VDR; VSX1; ZEB1; ZHX2.